# Runx3 (runt related transcription factor 3) (part 2 of 4)

Organism: Mus musculus
Source: UniBind robust binding sites
Method: ChIP-seq peaks with a well-placed motif match, within 1000 bases of a transcription start site; from most of the collection's experiments

Genes with a site, most supported first, continued:
Slain1, ENSMUSG00000093192, Gm48971, Gpr180, Dnajc3, Gpr18, Selenop, Rimoc1, Gm2093, Oxct1, ENSMUSG00000087221, Wdr70, Nup155, Amacr, Tars1, Cct5, Atpsckmt, Gm34529, Rrm2b, ENSMUSG00000115249, Klf10, Emc2, Gm10373, Rad21, Zhx2,
Atad2, Tmem65, ENSMUSG00000099295, Cyrib, Ndrg1, ENSMUSG00000091412, ENSMUSG00000116289, ENSMUSG00000093387, Peg13, Arc, 4933427E11Rik, Jrk, Ly6e, ENSMUSG00000099034, Eef1d, Tigd5, Ccdc166, Puf60, Smpd5, Kifc2, Zftraf1, Slc33a2, Commd5, 1110038F14Rik, Myh9,
Eif3d, Tst, Mpst, Triobp, Ankrd54, Pick1, Gm49486, Pla2g6, Cby1, Fam227a, Gm16575, Sun2, Gm16576, Rpl3, ENSMUSG00000105167, L3mbtl2, Tnfrsf13c, Pheta2, n-R5s41, Ndufa6, Poldip3, Rnu12, Mcat, Ttll12, ENSMUSG00000093394,
Selenoo, Hdac10, Dennd6b, Ncaph2, Lmf2, Pced1b, Hdac7, Arf3, Prkag1, Rhebl1, Tuba1a, Gm49450, Smarcd1, Tfcp2, Dazap2, ENSMUSG00000097093, Copz1, Zfp597, Gm15835, Rogdi, Pmm2, Tmem186, Carhsp1, Rrn3, Marf1,
Mir484, Ube2v2, Yars2, Top3b, Sdf2l1, Crkl, Thap7, Gm49785, Ccdc74a, Med15, Parl, Abcf3, Gm15760, Magef1, Map3k13, 1300002E11Rik, Ccdc50, Fam43a, Acap2, Pigx, Cep19, Pcyt1a, Tfrc, Snx4, Hspbap1,
Gsk3b, Poglut1, Igsf11, Zbtb20, Atg3, Slc35a5, Nfkbiz, Cldnd1, Riox2, Nrip1, Cxadr, 4930478L05Rik, Gabpa, Atp5pf, Sod1, Itsn1, Cryzl1, Mrps6, Slc5a3, Gm49711, Smim11, ENSMUSG00000023795, Mpc1, T2, 4930452A19Rik,
Wtap, Fam120b, Zfp160, Zfp677, Zfp760, Zfp943, Amdhd2, Atp6v0c, Ccnf, Pgp, Traf7, Rab26os, Clcn7, Chtf18, Rpusd1, Jmjd8, Stub1, Mcrip2, Rab40c, ENSMUSG00000049124, Pgap6, Luc7l, Kifc5b, Cuta, Zbtb9,
Gm50253, Uqcc2, Lemd2, Mtch1, Gm50017, Glo1, Abcg1, Akap8, Zfp871, ENSMUSG00000091968, Cyp4f41-ps, Zfp472, Enpp4, Mrps18a, Gtpbp2, Mea1, Klhdc3, Ccnd3, Treml2, Dazl, Rab5a, Sgo1, Sema6b, Tnfaip8l1, Mydgf,
Kdm4b, Micos13, Ndufa11, Vmac, Fer, A930002H24Rik, Pja2, Vapa, Ppp4r1, Ddx11, Tgif1, Dpy30, Birc6, Crim1, ENSMUSG00000117648, Cdc42ep3, Gm17315, Eml4, Zfp36l2, Thada, ENSMUSG00000117628, Mcfd2, Bambi, Map3k8, 4833419F23Rik,
Gm50096, Zfp438, Mpp7, Wac, ENSMUSG00000117505, Gata6, Cables1, ENSMUSG00000097440, Gprasp3, E430002N23Rik, Zfp397, Zfp24, Epb41l4aos, Gm23639, Apc, Gm10548, Fam53c, Reep2, Snhg4, Spata24, Gm50318, Sting1, Gm41693, Pura, Tmco6,
Ndufa2, Ik, Rnf14, Nr3c1, Tmed7, Eif1a, Marchf3, C330018D20Rik, Hmgxb3, Slc26a2, Grpel2, 1500015A07Rik, Fbxo38, Spink10, Tcf4, 4930503L19Rik, Stard6, Ska1, Mbd1, Dym, Smad2, Hdhd2, Ark2n, ENSMUSG00000056682, Naa12,
Txnl4a, Nfatc1, Gm45871, 1810055G02Rik, Gm36608, Ndufs8, Unc93b1, Rbm4, Rbm14, Gm21992, B4gat1, Gm50388, Ctsw, Rela, ENSMUSG00000098543, Syvn1, Mrpl49, Fau, Sac3d1, Atg2a, Rasgrp2, Prdx5, Trmt112, Esrra, Fermt3,
Stip1, Stx5a, Nxf1, Tmem223, Bscl2, ENSMUSG00000064032, Tmem138, Cyb561a3, Ddb1, Tkfc, Ccdc86, Patl1, Tle4, Rfk, D030056L22Rik, Cemip2, Zng1, Ermp1, Pank1, Pcgf5, Tnks2, Fra10ac1, Tctn3, Entpd1, Frat1,
Frat2, Pgam1, Zdhhc16, Exosc1, Mms19, Ubtd1, Mrpl43, Twnk, Kazald1, Poll, Dpcd, Fbxl15, Slc68a1, Nt5c2, Taf5, Dusp5, Gm50394, Cacul1, ENSMUSG00000092655, Prdx3, Dclre1c, Suv39h2, Cdnf, Msantd7, Hspa14,
Optn, Arl5b, Nsun6, Enkur, Thnsl1, Pdss1, ENSMUSG00000069136, Acbd5, Nrarp, Ndor1, Tmem203, Edf1, Tmem250, Qsox2, Snapc4, Gm13563, Inpp5e, Med22, Rpl7a, Gm23969, Surf2, Surf1, Ak8, Spaca9, Setx,
Zer1, Endog, Miga2, Swi5, Slc25a25, Fpgs, Garnl3, Hspa5, Rabepk, Phf19, ENSMUSG00000084768, ENSMUSG00000108210, Rpl35, Golga1, Scai, Qtman, Acvr2a, Mmadhc, Gm13483, Stam2, Nr4a2, Pkp4, Ccdc148, Tanc1, Gca,
Pdk1, Sp3os, Gpr155, ENSMUSG00000087176, Wipf1, Agps, Cwc22, Ube2e3, Itga4, Itprid2, Zdhhc5, Or4c10, Or4c3d, Fnbp4, Ckap5, Arhgap1, Zfp408, Cry2, Cd82, Ttc17, 2810002D19Rik, Api5, Trim44, Srp14, Pak6,
Ankrd63, Ivd, Ino80, Chp1, Exd1, Haus2, Lrrc57, Tmem62, Ppip5k1, Wdr76, Spg11, B2m, Dtwd1, Fam227b, Sppl2a, Ap4e1, Ncaph, Bcl2l11, Zc3h6, Gm10762, Slc20a1, Gm56350, Ap5s1, Rnf24, Cds2,
Gpcpd1, Rrbp1, Polr3f, Dzank1, Ralgapa2, Pygb, Abhd12, Fkbp1a, ENSMUSG00000087433, Psmf1, Csnk2a1, Tpx2, Kif3b, Asxl1, 2500004C02Rik, Mapre1, Cdk5rap1, Cbfa2t2, Pigu, Mir695, Trp53inp2, 6430550D23Rik, Ergic3, Spag4, Dsn1,
Blcap, Actr5, Ncoa5, Trp53rka, ENSMUSG00000093063, Trp53rkb, Ptgis, Ube2v1, Pard6b, Cass4, Rbm38, Stx16, Gnas, Nelfcd, Lsm14b, Osbpl2, Cables2, Dido1, Pcmtd2, ENSMUSG00000088004, Pag1, Pde7a, Nceh1, Gpr160, Actl6a,
Cog6, Tsc22d2, Mbnl1, Dhx36, Miso1, Gmps, 4931440P22Rik, Rsrc1, Ppm1l, Gm25846, Plrg1, Mettl25b, Isg20l2, 1700113A16Rik, Ubqln4, Lamtor2, Msto1, Muc1, Krtcap2, Trim46, Pygo2, Tpm3, Gatad2b, ENSMUSG00000105350, S100a2,
Mrpl9, Oaz3, Psmd4, ENSMUSG00000106431, Pias3, Rnf115, Polr3c, Gphr, Gja5, Sec22b, Gm15999, Notch2, Sike1, Wdr77, Atp5pb, Gm42890, Cd53, Kcna3, Strip1, ENSMUSG00000078604, Csf1, Psma5, ENSMUSG00000085102, Wdr47, Stxbp3,
Prpf38b, Gm26358, Gclm, Cyp2u1, ENSMUSG00000097761, Papss1, Dapp1, Adh5, Metap1, ENSMUSG00000048652, Pigk, Rabggtb, Gm43400, ENSMUSG00000088790, Nsmaf, Asph, ENSMUSG00000092724, Trp53inp1, Pdp1, 1700123M08Rik, Tmem67, Rbm12b2, Rbm12b1, Ripk2, Parail,
Cpne3, Rmdn1, Casp8ap2, Dcaf12, Dctn3, Vcp, Pigo, Gba2, Rgp1, Ccin, Grhpr, Zbtb5, Ncbp1, Tstd2, Trim14, Gm16731, Coro2a, Smc2, Smc2os, Nipsnap3b, Tmem38b, Tmem245, Slc31a2, Megf9, Tle1,
C630043F03Rik, Ccdc171, Dmrta1, Plaa, Mysm1, ENSMUSG00000086251, Usp1, Atg4c, Oma1, Orc1, Prpf38a, Cc2d1b, Gm12743, Btf3l4, Faf1, Spata6, Cmpk1, Mob3c, Nsun4, ENSMUSG00000028698, Nasp, Toe1, Eif2b3, Tmem53, Armh1,
Atp6v0b, Ppcs, Zmynd12, Hivep3, Rlf, Trit1, Mycbp, Mtf1, Lsm10, AU040320, Ncdn, Zcchc17, Snrnp40, Mecr, Epb41, ENSMUSG00000084869, Ythdf2, Med18, Dnajc8, Eya3, Xkr8, Fgr, Arid1a, Paqr7, Maco1,
Eloa, Luzp1, Mul1, Mrto4, Emc1, Iffo2, Dhrs3, Pik3cd, Camta1, Phf13, Acot7, Kcnab2, Pex10, Ints11, Cptp, Acap3, Pusl1, Ube2j2, Sdf4, B3galt6, Mterf1a, Cdk14, Gtpbp10, Sri, Dbf4,
Slc25a40, Crot, ENSMUSG00000099209, Gm37153, Fam185a, Napepld, Hycc1, Nup42, Galnt11, ENSMUSG00000054116, Kmt2c, Paxip1, Rbm33, Ube3c, Hadha, Hadhb, Cenpa, Cad, Ppm1g, Nrbp1, Gm9970, Fosl2, Ppp1cb, Gm43312, Maea,
Gm43851, Mxd4, Ablim2, Tbc1d14, Tmem128, Clnk, Lap3, Ncapg, 1600023N17Rik, Tlr6, Rfc1, Ugdh, Rhoh, Slain2, ENSMUSG00000052154, Cep135, ENSMUSG00000106783, Dck, Gm9958, Ankrd17, G3bp2, Bmp2k, Gm9484, Enoph1, Sec31a,
Nudt9, Gm43545, Gbp8, Gbp4, Lrrc8c, Lrrc8d, Zfp326, Cdc7, Ccdc18, Tmed5, Pigg, Gm43081, Golga3, ENSMUSG00000086247, Tfip11, ENSMUSG00000105735, Ficd, Coro1c, Coq5, ENSMUSG00000086849, Rplp0, Gm13842, Wsb2, Rfc5, ENSMUSG00000086075,
Drc10, Tpcn1, Trafd1, Gm42020, AI480526, Sbno1, ENSMUSG00000099144, Tmed2, Ddx55, Ccdc92, Mrps17, Rabgef1, Gm43481, Eif4h, Pom121, Hip1, Styxl1, Mdh2, Orai2, Prkrip1, Trim56, Slc12a9, Gnb2, Agfg2, ENSMUSG00000106478,
Zkscan1, Cox19, Zfand2a, Mrm2, Nudt1, Snx8, Eif3b, Rnf216, Spdye4b, Rbak, Cyth3, Aimp2, ENSMUSG00000079109, Ocm, Usp12, ENSMUSG00000104845, Lnx2, Polr1d, Flt3, Gm26597, Pds5b, Samd9l, C1galt1, Glcci1, A430035B10Rik,
Samtor, St7, Gm42852, Ing3, Wasl, Gcc1, Impdh1, Hilpda, ENSMUSG00000087846, Copg2, ENSMUSG00000085321, Lncpint, 2210408F21Rik, Slc35b4, Stmp1, Trim24, Pdia4, Krabd3, Gm16630, Zfp862-ps, Zfp775, ENSMUSG00000108117, Gimap7, Gm28053, ENSMUSG00000107574,
Tra2a, Ccdc126, Osbpl3, Cycs, 5430402O13Rik, Hnrnpa2b1, Cbx3, Hoxa3, Gm28308, Lsm5, Kbtbd2, ENSMUSG00000108080, Nt5c3, Vmn1r4, Hpgds, Gng12, ENSMUSG00000053442, Rnf103, Polr1a, Ptcd3, Gm26628, Dctn1, Mthfd2, Gm43890, Zfp638,
Alms1, Timcc, Pcyox1, Gmcl1, Gm44036, 2610306M01Rik, Aplf, E230015B07Rik, Rpn1, Eefsec, ENSMUSG00000107561, ENSMUSG00000097693, 1810044D09Rik, Tmem43, Chchd4, Xpc, Lsm3, Foxp1, Gm44116, Bhlhe40, 0610040F04Rik, Setd5, Gt(ROSA)26Sor, Jagn1, Tatdn2,
Tsen2, Fxyd4, Gm15856, Gm5112, Necap1, Phb2, Emg1, Grcc10, Rnu7, Lrrc23, Lpar5, Tapbpl, ENSMUSG00000101191, Tigar, Foxm1, Rhno1, Gm44000, 2310001H17Rik, Klrk1, Emp1, C2cd5, Etnk1, Sinhcaf, Ndufa3, Ncr1,
Dnaaf3, Gm44878, Ppp6r1, U2af2, Gm45133, Zfp787, Gm45841, Gm36371, Clcn4, Mir5620, Zscan22, Zfp446, Chmp2a, Inafm1, Slc1a5, Dact3, Calm3, Vasp, Gm44698, Gm44659, Smg9, Xrcc1, Dedd2, ENSMUSG00000108523, Gsk3a,
Lipe, 4732471J01Rik, Bckdha, Exosc5, Gm20479, Prx, ENSMUSG00000087371, Zfp607a, Zfp974, Fbl, ENSMUSG00000109015, Zfp36, Paf1, Med29, Pak4, Fbxo27, Fbxo17, Map4k1, Eif3k, Zfp82, Capns1, Tbcb, Polr2i, E130208F15Rik, Gm10640,
Gm12758, ENSMUSG00000086526, ENSMUSG00000086184, Pepd, Rhpn2, Plekhf1, Pop4, Gm28453, Zfp619, Rras, Mir150, ENSMUSG00000110279, Gm45713, Flt3l, Plekha4, Ppp1r15a, Sphk2, Rpl18, Grwd1, ENSMUSG00000110020, Tsg101, Gm45041, E2f8, Gas2, Chsy1,
Asb7, Lins1, ENSMUSG00000108427, Klhl25, Mfge8, Ttll13, Gm44851, Blm, Wdr73, Ramac, Crebzf, C230038L03Rik, Xrra1, Spcs2, Pgm2l1, Ppme1, C2cd3, Ucp2, Fam168a, ENSMUSG00000109171, Stard10, Clpb, Rhog, Trim3, Rpl27a,
Zfp143, ENSMUSG00000073867, Wee1, Swap70, Ctr9, Zbed5-ps, Mical2, 1110004F10Rik, ENSMUSG00000087621, Pik3c2a, ENSMUSG00000108461, Smg1, 4930583K01Rik, Gde1, Knop1, Iqck, Ubfd1, Ears2, Gm44663, Tufm, Sgf29, 2510046G10Rik, Coro1a, Ino80e, Hirip3,
Taok2, Spn, ENSMUSG00000090460, Itgal, Bcl7c, Mir762, Fbxl19, Orai3, Fus, Bag3, Inpp5f, Gm43580, Pstk, Eef1akmt2, Inpp5a, Spef1l, Echs1, Bet1l, Ric8a, Gm45785, Tmem80, Deaf1, Taldo1, Slc25a22, Tspan4,
Polr2l, Tollip, Mrpl23, Cars1, ENSMUSG00000086828, Tnfrsf22, Pnpla6, Map2k7, Gm49320, Snapc2, Gm7461, Gm32540, Irs2, Arhgef7, Gm15347, Rasa3, Fbxo25, Gm10060, Nek3, Fnta, Rnf170, Hook3, Gm45692, Thap1, Zfp703,
Erlin2, Wrn, Purg, Gtf2e2, ENSMUSG00000049476, Prag1, Lrp2bp, Ankrd37, Acsl1, Rwdd4a, Trappc11, Cdkn2aip, Neil3, Gm34099, Sap30, Hpf1, Tmem192, Gm45242, Zfp781a, Zfp869, Zfp866, Gm20422, Tm6sf2, Cope, Ddx49,
Upf1, Kxd1, Jund, ENSMUSG00000080058, Pik3r2, ENSMUSG00000100691, Mast3, Rpl18a, Ocel1, Babam1, Ushbp1, Colgalt1, Fcho1, Or1ab2, Tpm4, Inpp4b, Noazfp, Asf1b, Gm10644, Dcaf15, Rnaseh2a, Prdx2, Thsd8, Trir, Dnaja2,
Herpud1, Gm15890, Polr2c, Dok4, Gins3, Tk2, Ciao2b, Tradd, Fbxl8, Hsf4, Tmem208, Fbxl9, Fhod1, Slc9a5, Tsnaxip1, Ranbp10, Cenpt, Pskh1, Slc7a6os, Prmt7, Cyb5b, Nfat5, Gm38042, Dhodh, Ap1g1,
Cmtr2, Atmin, 1700030J22Rik, Dnaaf1, Hsdl1, Gm18709, Fbxo31, ENSMUSG00000110631, Gm45894, Ankrd11, Rpl13, ENSMUSG00000064450, Fanca, Afg3l1, Nup133, Gm45890, Cog2, Arv1, Ttc13, Sipa1l2, Coa6, Casp1, Birc2, Maml2, Endod1,
Chordc1, Zfp26, Fdx2, Gm49373, Keap1, Qtrt1, Gm16853, Smarca4, Rab3d, Swsap1, Eepd1, Vps26b, Ncapd3, Aplp2, Prdm10, 4930517E14Rik, ENSMUSG00000099025, Msantd2, Gramd1b, Hspa8, Crtam, Pou2f3, Dpagt1, H2ax, ENSMUSG00000105072,
Gm48853, Rps25, Trappc4, Arcn1, Gm5617, Rbm7, Bco2, Il18, Ddx10, Acat1, Idh3a, Hykk, Rcn2, Snx33, Snupn, Man2c1, Man2c1os, ENSMUSG00000111180, Tle3, ENSMUSG00000074256, Rpl4, Zwilch, ENSMUSG00000095738, Tpm1, Sltm,
Mindy2, Zfp280d, Gm27253, Nedd4, Arpp19, Cilk1, Bckdhb, Gm36278, Dop1a, Gk5, Copb2, ENSMUSG00000051074, Cep70, Gm38327, Nck1, Msl2, Cep63, Anapc13, Wdr82, Dcaf1, Usp4, Impdh2, Slc26a6, Cmtm6, Sec22c,
Gm47111, Ano10, Abhd5, Tmem158, Sacm1l, Otud5, Hdac6, Rpgr, Atp6ap2, 1810030O07Rik, ENSMUSG00000093217, Ndufb11, Rbm10, Syn1, Wdr44, Dock11, Nkrf, Utp14a, Zfp280c, Slc25a14, Enox2, Ids, Bcap31, Abcd1, Idh3g,
Ssr4, Irak1, Mir718, Mir5132, Flna, ENSMUSG00000015290, Slc10a3, Ikbkg, Fam3a, Prkx, Fam90a1b, Apoo, Zc4h2, Efnb1, Ercc6l, Uprt, Chmp1b2, Tent5d, Brwd3, 2810403D21Rik, Diaph2, Fam120c, A230072E10Rik, Phf8, Huwe1,
Rragb, Siah1b, Msl3, Hccs, Gm15246, Lypla1, Gm37988, Mybl1, Tram1, Eya1, Rdh10, Paqr8, 6720483E21Rik, Phf3, Ptp4a1, Imp4, Vma22, Kansl3, Sema4c, ENSMUSG00000087589, Zap70, Aff3, Gm37707, Rnf149, Fhl2,
Uxs1, Gm37535, Gm31812, Asnsd1, Gm28551, Asdurf, Plcl1, Kctd18, Cflar, Mpp4, Bmpr2, Wdr12, Nbeal1, ENSMUSG00000103822, Raph1, Nrp2, Ino80d, Ino80dos, ENSMUSG00000102140, Fzd5, Atic, Smarcal1, Gm29358, Dnajb2, Dnpep,
Acsl3, Utp14b, Wdfy1, ENSMUSG00000104497, Dock10, Gm28942, ENSMUSG00000113880, Sp110, Gm16094, A630001G21Rik, Gm29336, Sh3bp4, Ilkap, Hes6, Per2, Gm28382, Ift54, Gpc1, Rnpepl1, 5033417F24Rik, Thap4, Atg4b, Slco4c1, Panct2, Macir,
Zcchc2, Gm7160, ENSMUSG00000103348, Kdsr, Slc35f5, Dars1, Cxcr4, Nucks1, Gm37368, Ptprv, Timm17a, Tmem9, Kif21b, Gm15850, Gpr25, ENSMUSG00000097113, Dennd1b, Gm37045, Zbtb41, Glrx2, Swt1, Trmt1l, 1700025G04Rik, Colgalt2, Arpc5,
Rgl1, Gm9530, Stx6, Acbd6, Tor1aip1, Tor1aip2, Mrps14, Cenpl, Dars2, Pigc, Gm38304, Kifap3, Atp1b1, Mpc2, Dcaf6, Gm37469, Gm37982, Tmco1, Gm10522, Tomm40l, Ndufs2, Klhdc9, ENSMUSG00000091993, Dcaf8, Tagln2,
Fh1, Sdccag8, Cep170, Cox20, ENSMUSG00000086350, Coq8a, Wdr26, ENSMUSG00000102234, Angel2, Atf3, Hhat, Cnksr3, Ulbp1, Lats1, Ginm1, Tab2, Gm30906, Stx11, Fuca2, Perp, Ifngr1, Ncoa7, Hddc2, Hdac2, Cdk19,
Gm48671, Hace1, ENSMUSG00000112212, Nus1, Cep85l, Gm47641, Fam184a, Anapc16, Ascc1, Ppa1, Fam241b, Ccar1, Hnrnph3, Pbld2, Sirt1, Ctnna3, Nrbf2, Zwint, Gm16240, Sumo3, Ube2g2, 1700009J07Rik, Trappc10, Hacl2, Mier2,
Gzmm, Kiss1r, R3hdm4, Abca7, Sbno2, Cbarp, Atp5f1d, Cirbp, Gamt, Rps15, Uqcr11, Tcf3, ENSMUSG00000089228, Adat3, Scamp4, Btbd2, Mknk2, Gadd45b, Zbtb7a, Eef2, ENSMUSG00000085779, Apba3, Mrpl54, Cactin, Nfic,
Celf5, Zfp873, Ric8b, Bltp3b, Slc25a3, Cdk17, Amdhd1, Ccdc38, Plxnc1, Socs2, Mrpl42, Btg1, ENSMUSG00000080347, Gm28592, Thap2, Zfc3h1, Cnot2, Gm31593, Rap1b, Ifng, Gm49751, Gm33677, Mon2, Ctdsp2, Dctn2,
Baz2a, Nabp2, Myl6, Zc3h10, Ormdl2, Sarnp, Tespa1, Morc2a, Tug1, Rnf215, Lif, Nf2, Ewsr1, Rhbdd3, Kremen1, Znrf3, Dbnl, H2az2, Snora9, Snhg15, Ikzf1, ENSMUSG00000085652, C1d, Etaa1, ENSMUSG00000086468,
Rab1a, Cep68, Slc1a4, Aftph, Lgalsl, Gm12037, B3gnt2, ENSMUSG00000092626, Ahsa2, 1700030C12Rik, Gm47279, Rel, Papolg, ENSMUSG00000084769, Prorsd1, ENSMUSG00000085165, Rps27a, Clhc1, Chac2, Nsg2, Nprl3, Stk10, Rars1, Ttc1, Thg1l,
Adam19, Havcr2, Gm12195, Zfp2, Hnrnpab, Sec24a, Ube2b, Gm12204, Cdkl3, Hspa4, Rad50, Carinh, Fnip1, Cdc42se2, Lyrm7, Slc36a1os, Sap30l, 2010001A14Rik, H2bc26, Rasd1, Rai1, Gid4, Atpaf2, Alkbh5, Top3a,
Smcr8, Slc47a1, Mapk7, Specc1, Gm10428, ENSMUSG00000086674, Trim16, Mir744, Zkscan6, Adprm, Sco1, Pik3r5, Borcs6, ENSMUSG00000072809, Snord118, Rnf227, Chd3, Wrap53, Trp53, Zbtb4, Pimreg, Mybbp1a, Spns3, Pafah1b1, ENSMUSG00000085088,
Myo1c, Rflnb, Vps53, Gm45027, Trp53i13, Traf4, Bltp2, Lyrm9, Suz12, Myo1d, Aatf, Appbp2, Appbp2os, Ppm1d, Ankrd40, Ppp1r9b, Spop, Nfe2l1, Sp2, Npepps, Gm11592, Psmb3, Pip4k2b, Mir8102, Pgap3,
Mien1, Gm12352, Rapgefl1, Cdc6, Acly, Rab5c, Aarsd1, Rpl27, Ifi35, Arl4d, Dusp3, Cfap97d1, Ubtf, Slc25a39, Fmnl1, Plekhm1, Kansl1, Mettl2, Snord104, Gm22711, ENSMUSG00000105884, Bptf, Nol11, Gm11714, Cep112,
Arsg, Slc16a6, Wipi1, Abca5, Nherf1, Fdxr, Fads6, Slc25a19, Galk1, H3f3b, Acox1, Ten1, Ubald2, Septin9, Cyth1, Cep295nl, Gaa, Eif4a3, Rnf213, Chmp6, Hgs, Arl16, Alyref, Anapc11, Mafg,
ENSMUSG00000053613, Fasn, Slc16a3, Wdr45b, Fn3krp, Metrnl, Kif3c, Dnmt3a, Adcy3, Laptm4a, Mycn, E2f6, Rock2, Gm49326, Asap2, Mboat2, 2900060N12Rik, Rnaseh1, Sh3yl1, Acp1, Atxn7l1, Tspan13, Arl4a, Dock4, Zfp277,
Dnajb9, Mir5627, Strn3, Ap4s1, Ralgapa1, ENSMUSG00000046747, ENSMUSG00000092949, Brms1l, Mbip, Pnn, Klhl28, Togaram1, Rps29, ENSMUSG00000099021, ENSMUSG00000105788, ENSMUSG00000106279, 9330151L19Rik, Gm49383, Vcpkmt, Pygl, F730035M05Rik, Sgpp1, Plekhg3, Max, Pals1,
Plekhh1, Pigh, Vti1b, Rdh11, ENSMUSG00000097729, Gm30025, Gm49654, Gm48242, Riox1, Gm26571, Pnma1, Zfp410, Gm47484, Entpd5, Bbof1, Rnf113a2, Dlst, Tmed10, Gm47819, Fos, ENSMUSG00000091942, Angel1, Tmed8, Samd15, Ahsa1,
Vipas39, ENSMUSG00000106561, Galc, Gm47439, Zc3h14, Gm10432, Rin3, Ccnk, Setd3, Yy1, Gm34220, Dync1h1, Gm35558, Mark3, 2810029C07Rik, Klc1, Adss1, Btbd6, Ighv1-5, ENSMUSG00000098357, ENSMUSG00000103395, ENSMUSG00000103873, Ighv1-49, Ighv1-53, Ighv1-58,
Ighv1-64, Ighv1-69, ENSMUSG00000106601, Ighv1-74, ENSMUSG00000096020, Cdca7l, Tasor2, Net1, ENSMUSG00000053499, Pfkp, Lyst, Sfrp4, Zscan12, H4c18, ENSMUSG00000106440, H3c6, H1f2, Acot13, Tdp2, Gm29675, Eci2, Cdyl, Gm48706, Tmem14c, Hivep1,
Ranbp9, Mcur1, Gm33195, Jarid2, Fam8a1, Nup153, Tpmt, Kdm1b, Dek, ENSMUSG00000114681, Iars1, Gadd45g, Nfil3, Arl10, Cltb, Uimc1, Nsd1, Lman2, Prr7, Ddx41, ENSMUSG00000114633, Caml, Ddx46, B230219D22Rik, Klhl3,
Gm47918, Golm1, Ercc6l2, Habp4, Prxl2c, Ctsl, Zfp595, Gm17039, Gm28044, Zfp953, Zfp429, Zfp748, 9430065F17Rik, Gm48894, Ndufs6, Mrpl36, Slc12a7, Pdcd6, Gm47469, Erap1, Cast, ENSMUSG00000114125, ENSMUSG00000050334, Fam151b, Cmya5,
Zbed3, Poc5, Hmgcr, Btf3, Gm9828, Ptcd2, Mrps27, Map1b, Gm26559, Erbin, Ppwd1, Cenpk, Cwc27, Srek1ip1, Smim15, Ercc8, Ndufaf2, Mir1904, Gm15288, Ankrd55, Mtrex, Dhx29, Gpx8, Snx18, Arl15,
Mocs2, Itga2, Tmem267, 3110070M22Rik, Hmgcs1, Rpp14, Atxn7, Slc4a7, Ube2e1, Rtraf, Gng2, ENSMUSG00000114937, Mrps16, Usp54, ENSMUSG00000099966, Kat6b, Lrmda, Ppif, Sfmbt1, Gnl3, Uqcc5, Capn7, Ercc6, ENSMUSG00000089901, Txndc16,
Gpr137c, Gmfb, Tmem260, Rnase4, Ang, Gm43434, Pck2, Dcaf11, ENSMUSG00000053588, Emc9, Tinf2, Gm49067, Rabggta, Cma1, Gzme, ENSMUSG00000114820, Parp4, Lats2, Gm49361, Sap18, Mir3077, Micu2, ENSMUSG00000097303, Fgf9, Spryd7,
Dleu2, ENSMUSG00000097997, ENSMUSG00000098626, Ctsb, ENSMUSG00000087652, Pinx1, Zfp395, Gm48449, Bin3, 9930012K11Rik, Pdlim2, Ppp3cc, Polr3d, Mir320, Nudt18, Gm4606, Rcbtb2, Rb1, Itm2b, Lrrc63, Cog3, Ccdc122, Lacc1, Dnajc15, Dgkh,
Gm49199, Bora, Mzt1, Dzip1, Ipo5, Stk24, Tm9sf2, ENSMUSG00000085615, Ggact, 4930594M22Rik, Ttc33, ENSMUSG00000087532, Rictor, Cplane1, Lmbrd2, Skp2, Sub1, Golph3, 1810049J17Rik, Zfp622, Rnf19a, Ubr5, Gm49312, Ebag9, Mtbp,
Mrpl13, Tyw2, Rnf139, Gm49356, Sqle, Washc5, Nsmce2, Trib1, Gm37947, Myc, Zfat, Dennd3, ENSMUSG00000099958, Zc3h3, Pycr3, Hsf1, Bop1, Arhgap39, Zfp251, Cyth4, Gga1, Csnk1e, Josd1, Dnal4, Gm24204,
Rps19bp1, Adsl, Arfgap3, Tspo, Prr5, Trmu, Gm49548, Trabd, 1810021B22Rik, Ppp6r2, Twf1, Ano6, ENSMUSG00000097643, Asb8, Wnt10b, Tuba1b, ENSMUSG00000116223, Mcrs1, 1700120C14Rik, Bcdin3d, Cox14, Atf1, Slc11a2, Gm5475, Pou6f1,
Gm49492, Cela1, Galnt6, Spryd3, Slc61a1, Atp5mc2, Mir688, Crebbp, Adcy9, Pam16, Vasn, Coro7, Mgrn1, Nudt16l1, Gm16861, Ciita, Socs1, Prm1, Rmi2, Litaf, Cpped1, Ercc4, Ntan1, ENSMUSG00000099314, Cep20,
Pkp2, Spag6l, Mapk1, ENSMUSG00000096434, Camk2n2, Eif4a2, Rfc4, ENSMUSG00000116733, ENSMUSG00000116946, Ppp1r2, Bdh1, Gm15743, Ncbp2, Ncbp2as2, Pak2, Rnf168, Lmln, Osbpl11, Heg1, Kpna1, ENSMUSG00000086324, Rabl3, Gtf2e1, B4galt4, 4932412D23Rik,
Boc, Mir3081, Btla, Trmt10c, 4930453N24Rik, Zfp654, Cggbp1, D16Ertd472e, Mir155, Gm49704, Scaf4, Cfap298, ENSMUSG00000116607, Synj1, Dop1b, Gm5491, Qki, Map3k4, 4732491K20Rik, Prdm9, Chd1, Zfp983, ENSMUSG00000117070, Zfp229, Zfp942,
Paqr4, Tedc2, Noxo1, Gfer, Tbl3, Ift140, Cramp1, Lmf1, Metrn, Rhot2, Wdr90, Gm16278, Pigq, Dusp1, Bnip1, Cmtr1, Gm50107, Sik1, Cenpq, Mmut, Runx2, ENSMUSG00000073394, Hsp90ab1, Zfp318, Srf,
Taf8, Tfeb, Nfya, Oard1, Tbc1d5, ENSMUSG00000103753, Plin5, Ticam1, Ptprs, Lonp1, Mllt1, Gm49887, Tnfsf9, Gm11110, Tnfsf14, Gpr108, ENSMUSG00000080455, Gm49871, Ndufv2, Zbtb14, ENSMUSG00000117069, ENSMUSG00000073374, Memo1, Yipf4, Gm50020,
Fam98a, Hnrnpll, Mta3, Epas1, Gm50011, Pigf, Cript, 0610012D04Rik, Msh2, Mettl4, 2700099C18Rik, Cul2, Zeb1, ENSMUSG00000103138, Arhgap12, Rab18, Esco1, Ttc39c, Kctd1, Trappc8, Polr2d, Gm26533, Stard4, Nrep, Gm10549,
Srp19, Pkd2l2, Fam13b, Brd8, Kif20a, Cdc23, Egr1, Matr3, Ube2d2a, ENSMUSG00000118358, Ankhd1, Arap3, Fem1c, Ap3s1, Atg12, Commd10, ENSMUSG00000117588, Dmxl1, Tnfaip8, Snx2, Gramd2b, Phax, Aldh7a1, Lmnb1, Pcyox1l,
Txnl1, Mppe1, Prelid3a, ENSMUSG00000110211, Rab27b, Cfap53, Acaa2, ENSMUSG00000088689, Gm23119, Smad7, ENSMUSG00000118244, Atp9b, ENSMUSG00000117888, Gm52988, Socs6, ENSMUSG00000117739, ENSMUSG00000024869, Gm16312, Nudt8, 4833408A19Rik, Ndufv1, Ankrd13d, Mrpl11, Tmem151a, Klc2,
ENSMUSG00000117710, Eif1ad, Banf1, Drap1, AI837181, Fosl1, Fibp, Rnaseh2c, Sipa1, Slc25a45, Tigd3, Cdc42ep2, Vps51, Cdca5, Zfpl1, Snx15, Men1, Sf1, ENSMUSG00000079467, Cox8a, Gm17227, Atl3, Tex54, Tmem179b, Ubxn1,
Eml3, Rom1, Incenp, ENSMUSG00000118100, Gm50324, Fads2, Slc15a3, ENSMUSG00000118027, Ms4a19, Psat1, Gnaq, Gm50277, Ostf1, Nmrk1, 1110059E24Rik, Abhd17b, 2410080I02Rik, Gm41821, Pabir1, Pum3, Ak3, Cd274, A930007I19Rik, Atad1, Pten,
Rnls, Ch25h, Rpp30, Marchf5, Cpeb3, Hhex, Gm38345, Noc3l, Pik3ap1, Pi4k2a, Marveld1, Hps1, Gm16244, Slc25a28, BC037704, Dnmbp, Btrc, ENSMUSG00000114673, Arl3, Sfxn2, Borcs7, Pcgf6, Calhm2, Gsto1, ENSMUSG00000092966,
Itprip, Mxi1, Smc3, Casp7, Nanos1, Rpp38, Atp5f1c, Kin, Itih5, Gm13293, Pfkfb3, Gm37975, Il15ra, Itga8, Vim, ENSMUSG00000081619, Gm38287, Anapc2, Ssna1, Uap1l1, Abca2, Paxx, Tmem141, Lcn9, Notch1,
Agpat2, Surf4, Stkld1, Adamtsl2, Rxra, Barhl1, Cfap77, Ntng2, 6530402F18Rik, ENSMUSG00000089597, Coq4, Trub2, Dync2i2, Kyat1, Nup188, Dolk, Crat, Gm14487, 9330198N18Rik, Gpr107, D330023K18Rik, Abl1, Gm13427, Prrc2b, Bbln,
Ptges2, Naif1, St6galnac4, St6galnac6, Cdk9, Mir2861, Mir3960, Tor2a, Zbtb43, Ggta1, Mrrf, Rbm18, Rc3h2, Strbp, Dennd1a, Arpc5l, ENSMUSG00000098367, Epc2, Nmi, Arl5a, A430018G15Rik, Marchf7, Cobll1, ENSMUSG00000086881, Ppig,
Gorasp2, Gm26558, Gm13633, Dnajc10, Nup35, Zc3h15, Itgav, Celf1, Slc39a13, ENSMUSG00000087018, Phf21a, ENSMUSG00000085261, Gm10804, Traf6, Nat10, Fbxo3, 4931422A03Rik, Lin7c, Lpcat4, Katnbl1, Emc7, Arhgap11a, Rasgrp1, Gm13982, Bahd1,
Chst14, Gchfr, Mga, AV039307, Ttbk2, Ccndbp1, Mfap1b, Mfap1a, Ctdspl2, Shf, ENSMUSG00000081219, Usp8, Trpm7, Mrps5, Zfp661, Bub1, Ttl, ENSMUSG00000087151, Gm25703, Snrpb, Ptpra, Mrps26, 4930473A02Rik, Adissp, ENSMUSG00000087405,
Mavs, Rassf2, Tasp1, Dstn, Kat14, Pet117, Kiz, Cd93, Cst3, Apmap, Entpd6, Nanp, Slc52a3, E2f1, Pxmp4, Rpl5-ps2, Raly, Eif2s2, Dynlrb1, Trpc4ap, Uqcc1, Nfs1, Romo1, Rbl1, Ctnnbl1,
Srsf6, Ttpal, Pltp, Elmo2, Ncoa3, Gm11464, Arfgef2, Stau1, Znfx1, Zfas1, Gm25878, ENSMUSG00000098430, B4galt5, Slc9a8, ENSMUSG00000085914, Gm20431, Peds1, Nfatc2, Gm20490, Arfgap1, Ppdpf, Dnajc5, Zfp512b, Il7, Gm16685,
Zbtb10, Lrrcc1, Gyg1, Fndc3b, Eif5a2, 1700112D23Rik, Rpl22l1, ENSMUSG00000103827, Mynn, Sec62, ENSMUSG00000097786, Zmat3, Gnb4, Fxr1, Gm43077, Exosc9, Bltp1, Hspa4l, Elf2, Setd7, 5031434O11Rik, Supt20, Selenot, Tiparp, Ccnl1,
Gm37305, Gfm1, Etfdh, 4930579G24Rik, Fcrl1, Arhgef11, Pear1, Naxe, Rhbg, Smg5, Mex3a, Arhgef2, Rusc1, Clk2, Efna3, Adam15, Atp8b2, Dennd4b, Pogz, Vps72, Gabpb2, Gm16740, Arnt, Mcl1, Vps45
